Relations of Homo sapiens AP1S1 in curated interaction databases, through Pathway Commons

AP1S1 interacts with AIMP2 (BioGRID) [PMID 35831314]; AP1B1 (IntAct/BioGRID) [PMID 22939629, 24843023, 26344197, 33961781, 35831314]; AP1G1 (BIND/IntAct/BioGRID/HPRD) [PMID 7593184, 9733768, 10535737, 10747088, 15469849, 15758025 and 3 more]; AP1G2 (IntAct/BioGRID/HPRD) [PMID 9733768, 35831314]; AP1M1 (BioGRID) [PMID 22939629, 26344197, 35831314]; AP1M2 (IntAct/BioGRID/HPRD) [PMID 10535737, 26186194, 28514442, 33961781, 35831314]; AP1S2 (IntAct/BioGRID) [PMID 17353931, 35831314]; AP2A2 (HPRD) [PMID 11707398]; AP2B1 (BioGRID) [PMID 26344197, 33961781]; AP2M1 (IntAct/BioGRID) [PMID 26186194, 28514442, 33961781, 35831314]; ARL4C (BioGRID) [PMID 35844135]; ARMC6 (IntAct/BioGRID) [PMID 17353931]; ATG9A (BioGRID) [PMID 34369648]; BRD4 (BioGRID) [PMID 32416067]; BST2 (IntAct) [PMID 24843023]; CANX (BioGRID) [PMID 35271311]; CAP2 (BioGRID) [PMID 35831314]; CLTA (BioGRID) [PMID 35271311]; COMT (BioGRID) [PMID 33961781]; CUL4A (BioGRID) [PMID 35831314]; DDX6 (BioGRID) [PMID 35831314]; E2F4 (BioGRID) [PMID 35253629]; EBLN2 (IntAct/BioGRID) [PMID 17353931]; EEF1E1 (BioGRID) [PMID 35831314]; EGFR (BioGRID) [PMID 23956138, 24797263].
AP1S1 interacts with ELOB (BioGRID) [PMID 26344197]; FTH1 (BioGRID) [PMID 31536960]; FTL (BioGRID) [PMID 33961781]; GTSE1 (IntAct/BioGRID) [PMID 26496610]; HNRNPL (BioGRID) [PMID 28611215]; IKBKE (IntAct) [PMID 17353931]; MOV10 (BioGRID) [PMID 22658674]; MRFAP1L1 (BioGRID) [PMID 33961781]; NHLRC2 (BioGRID) [PMID 35831314]; NPEPL1 (BioGRID) [PMID 35831314]; NR2C2 (BioGRID) [PMID 30463901]; PECAM1 (IntAct) [PMID 32814053]; PICK1 (IntAct/BioGRID) [PMID 32296183]; PRDX3 (BioGRID) [PMID 31536960]; RAB10 (IntAct/BioGRID) [PMID 17353931]; RCC1 (BioGRID) [PMID 35831314]; RHOU (BioGRID) [PMID 26598620]; RIGI (BioGRID) [PMID 32513696]; SEC31A (BioGRID) [PMID 35831314]; SEC61A1 (IntAct/BioGRID) [PMID 17353931]; SLC16A1 (IntAct/BioGRID) [PMID 17353931]; SPATA33 (BioGRID) [PMID 33961781]; SSUH2 (BioGRID) [PMID 33961781]; STAT1 (BioGRID) [PMID 35831314]; TGFBR2 (IntAct) [PMID 32814053].
AP1S1 interacts with TIPARP (BioGRID) [PMID 35439318]; TRIM25 (BioGRID) [PMID 29117863]; TRIM67 (BioGRID) [PMID 36215168]; TRMT1 (BioGRID) [PMID 35831314]; TRMT61A (BioGRID) [PMID 35831314]; UBA1 (BioGRID) [PMID 26344197]; XPO1 (BioGRID) [PMID 26673895, 35831314].
AP1S1 is in a complex with AP1AR (CORUM) [PMID 15775984]; AP1B1 (IntAct/CORUM) [PMID 9733768, 10611976, 14681455, 15775984, 19057675, 21097499 and 3 more]; AP1G1 (IntAct/CORUM) [PMID 9733768, 10611976, 14681455, 15775984, 19057675, 23247405 and 2 more]; AP1G2 (CORUM) [PMID 9733768, 15775984, 21097499]; AP1M1 (IntAct/CORUM) [PMID 9733768, 10611976, 14681455, 15775984, 19057675, 21097499 and 2 more]; AP1M2 (IntAct/CORUM) [PMID 9733768, 10611976, 14681455, 15775984, 23247405, 25387275 and 1 more]; AP1S2 (CORUM) [PMID 9733768, 15775984]; AP1S3 (CORUM) [PMID 9733768, 15775984].